microtubule plus end polymerase activity
Dictyostelium discoideum, Gene Ontology annotations

Catalysis of the transfer of tubulin dimers to the plus end of a microtubule. The reaction is reversible depending on the availability of dimers.

Identifier: GO:0061863
Parent terms: is a transferase activity; is a catalytic activity, acting on a protein
Aspect: molecular function
Evidence codes: IBA biological aspect of ancestor; IEA electronic annotation

Genes annotated directly (2):
- mtaA (XMAP215 family protein): enables, IEA; IBA
- DDB_G0276805 (hypothetical protein): enables, IEA; IBA
